Organism: Homo sapiens
Source: TransmiR v3, ChIP-seq

Level 1: binding at a predicted promoter (84):
- hsa-mir-339
- hsa-mir-2467
- hsa-mir-144
- hsa-mir-3150a
- hsa-mir-7-2
- hsa-mir-3935
- hsa-mir-3200
- hsa-mir-451b
- hsa-mir-6825
- hsa-mir-7976
- hsa-mir-7152
- hsa-mir-6754
- hsa-mir-6835
- hsa-mir-548f-3
- hsa-mir-5088
- hsa-mir-18a
- hsa-mir-3124
- hsa-mir-342
- hsa-mir-6796
- hsa-mir-4747
- hsa-mir-5004
- hsa-mir-6816
- hsa-mir-4714
- hsa-mir-5584
- hsa-mir-4515
- hsa-mir-3940
- hsa-mir-6871
- hsa-mir-19b-1
- hsa-mir-10400
- hsa-mir-4746
- hsa-mir-943
- hsa-mir-3928
- hsa-mir-3188
- hsa-mir-6785
- hsa-mir-4440
- hsa-mir-4522
- hsa-mir-7109
- hsa-mir-1538
- hsa-mir-4761
- hsa-mir-8075
- hsa-mir-1304
- hsa-mir-19a
- hsa-mir-12136
- hsa-mir-451a
- hsa-mir-10396a
- hsa-mir-10395
- hsa-mir-632
- hsa-mir-4441
- hsa-mir-6506
- hsa-mir-548e
- hsa-mir-1184-1
- hsa-mir-4639
- hsa-mir-4797
- hsa-mir-4732
- hsa-mir-636
- hsa-mir-1179
- hsa-mir-4740
- hsa-mir-663a
- hsa-mir-484
- hsa-mir-4666a
- hsa-mir-4642
- hsa-mir-6861
- hsa-mir-1470
- hsa-mir-6762
- hsa-mir-4729
- hsa-mir-6737
- hsa-mir-593
- hsa-mir-17
- hsa-mir-20a
- hsa-mir-548k
- hsa-mir-4292
- hsa-mir-12127
- hsa-mir-3137
- hsa-mir-4804
- hsa-mir-877
- hsa-mir-92a-1
- hsa-mir-197
- hsa-mir-3648-2
- hsa-mir-1301
- hsa-mir-3605
- hsa-mir-1843
- hsa-mir-3912
- hsa-mir-186
- hsa-mir-616

Level 2: binding at a promoter supported by high-throughput data (110):
hsa-mir-130b, hsa-mir-6742, hsa-mir-1254-1, hsa-mir-30d, hsa-mir-6865, hsa-mir-103a-1, hsa-mir-5697, hsa-mir-140, hsa-mir-600, hsa-mir-6124, hsa-mir-6836, hsa-let-7a-1, hsa-mir-6778, hsa-mir-8072, hsa-mir-3654, hsa-mir-3680-1, hsa-mir-148a, hsa-mir-550a-2, hsa-mir-25, hsa-mir-647, hsa-mir-4775, hsa-mir-548aw, hsa-mir-6875, hsa-mir-6864, hsa-mir-4485,
hsa-mir-4444-1, hsa-mir-761, hsa-mir-4723, hsa-mir-1267, hsa-mir-4750, hsa-mir-4647, hsa-mir-4635, hsa-mir-3658, hsa-mir-320a, hsa-mir-6515, hsa-mir-6728, hsa-mir-6776, hsa-mir-6759, hsa-mir-6892, hsa-mir-10a, hsa-mir-6741, hsa-mir-4738, hsa-mir-4685, hsa-mir-4777, hsa-mir-5001, hsa-mir-769, hsa-mir-4695, hsa-mir-3917, hsa-mir-6719, hsa-mir-3121,
hsa-mir-6869, hsa-mir-5690, hsa-mir-1302-5, hsa-mir-93, hsa-mir-5096, hsa-mir-611, hsa-mir-4519, hsa-mir-6504, hsa-mir-7704, hsa-mir-6856, hsa-mir-766, hsa-mir-3613, hsa-mir-590, hsa-mir-3163, hsa-mir-6882, hsa-mir-1290, hsa-mir-3064, hsa-mir-921, hsa-let-7i, hsa-mir-4800, hsa-mir-7106, hsa-mir-4296, hsa-mir-378d-2, hsa-mir-6879, hsa-mir-486-1,
hsa-mir-550a-1, hsa-mir-301b, hsa-mir-3196, hsa-mir-591, hsa-mir-7854, hsa-mir-3909, hsa-mir-4774, hsa-mir-15a, hsa-mir-4744, hsa-mir-4470, hsa-mir-664a, hsa-mir-6858, hsa-mir-4749, hsa-let-7f-1, hsa-mir-106b, hsa-mir-7161, hsa-let-7d, hsa-mir-324, hsa-mir-1909, hsa-mir-4257, hsa-mir-4724, hsa-mir-4745, hsa-mir-2909, hsa-mir-6132, hsa-mir-142,
hsa-mir-620, hsa-mir-6729, hsa-mir-1914, hsa-mir-16-1, hsa-mir-4648, hsa-mir-635, hsa-mir-629, hsa-mir-3614, hsa-mir-30b, hsa-mir-5047

Transcription factor: PLAG1 (PLAG1 zinc finger)
